Compound: Genistin
Species: Homo sapiens
Database: DSigDB
Evidence: PubChem bioassay activity

Targets (3):
- ATAD5 (ATPase family AAA domain containing 5): Potency 14.581 uM
- BRCA1 (BRCA1 DNA repair associated): Potency 8.9125 uM
- STK33 (serine/threonine kinase 33)
